Organism: Schizosaccharomyces pombe
Source: Gene Ontology annotations
Aspect: molecular function
Evidence codes: IBA biological aspect of ancestor; ISO sequence orthology

Genes annotated directly (2):
- SPOM_SPACUNK4.15: enables, IBA
- trl1 (tRNA ligase Trl1): enables, ISO

GO term: 2',3'-cyclic-nucleotide 3'-phosphodiesterase activity
Catalysis of the reaction: nucleoside 2',3'-cyclic phosphate + H2O = nucleoside 2'-phosphate.
Identifier: GO:0004113
Synonyms: 2',3'-cyclic nucleotide 3'-phosphodiesterase activity
Parent terms: is a cyclic-nucleotide phosphodiesterase activity
